Organism: Homo sapiens
Source: Harmonizome dataset DisGeNET Gene-Disease Associations
Set type: disease
Association: gene-disease associations curated from genetic association studies
Measurement: genetic association by data aggregation from genome-wide association and other genetic association studies

Genes (35):
CCL2, CRP, CXCL8, EBI3, FBXW7, HLA-A, HLA-B, HLA-C, HLA-DRB1, HP, IL10, IL10RA, IL13RA1, IL13RA2, IL15, IL17A, IL18R1, IL1A, IL1B, IL1RN, IL4, IL6, KIR2DL2, KIR2DL3, KLRC2,
LMLN, LYVE1, MMP9, MSMB, MST1, OR10A4, RBM45, SEPTIN1, TMPRSS13, TNF

Gene list: Neonatal Chlamydial Conjunctivitis
Link: https://www.disgenet.org/browser/0/1/0/C0343723
